Organism: Homo sapiens
Source: CellMarker 2.0
Tissue: Tongue
Condition: Oral squamous cell carcinoma

Marker genes (2):
- N-cadherin: experiment (PMID 33785878)
- VIM (vimentin): experiment (PMID 33785878)

Cell type: Mesenchymal cell, Tongue, Oral squamous cell carcinoma
Cell Ontology: CL:0008019
Papers: A Wnt-mediated phenotype switch along the epithelial-mesenchymal axis defines resistance and invasion downstream of ionising radiation in oral squamous cell carcinoma. British journal of cancer 2021 (PMID 33785878)
